TAAR1 (Homo sapiens): relations recorded in curated interaction databases

TAAR1 interacts with CTBP2 (BioGRID) [PMID 30585266]; GRIK1 (IntAct/BioGRID) [PMID 28298427]; PCMT1 (IntAct/BioGRID) [PMID 28298427]; RNASEK (IntAct/BioGRID) [PMID 28298427]; SVOP (IntAct/BioGRID) [PMID 28298427].